Transcription factor: NFATC4 (nuclear factor of activated T cells 4)
Species: Homo sapiens
Database: ChEA3, ARCHS4 co-expression library
Content: the 300 genes whose expression follows the factor's most closely across public RNA-seq samples

Co-expressed genes (300):
ADGRA2, PDGFRB, COL6A2, MRC2, FKBP10, COL6A1, LAMB2, MXRA8, ADAM33, COL16A1, PCOLCE, SERPINH1, FBLN2, COL1A2, MMP2, FSTL1, CD248, TWIST2, COL5A1, EFEMP2, EMILIN1, LOXL1, COL1A1, PTK7, VASN,
TIMP2, FBN1, AEBP1, MRGPRF, CDH11, PRRX1, P3H3, COL12A1, SLIT3, PXDN, PODN, CEMIP, KANK2, LAMC1, ARHGEF17, FGFR1, ADAMTS7, COL6A3, RCN3, LRP1, THBS2, MXRA5, ABL1, DDR2, IGFBP4,
LAMA4, EHD2, EVC, SCARF2, CNOT12, COL3A1, SYDE1, LTBP2, SSC5D, BGN, LAMB1, CAVIN1, PCDH18, COL5A2, SH3PXD2A, NYNRIN, SPARC, WNT5B, MFGE8, LOXL2, LZTS2, CKAP4, MYL9, FZD2, SIX5,
RECK, NLGN2, FBLN1, C1R, FBLN5, GAS6, BOC, NID1, ADAMTS2, LOX, PARVA, ADAMTSL1, KIRREL1, TMEM119, MEGF6, GAS1, DCHS1, PAMR1, PRRX2, ISLR, CCDC80, EXT1, THY1, GLIS2, TRAM2,
SMO, ACKR4, ANTXR1, CREB3L1, ANGPTL2, NID2, BMP1, GPC1, SLC12A4, FBXL7, NOTCH3, MARVELD1, COL4A2, SULF1, ATN1, TAGLN, GREM1, FN1, PLOD1, MMP14, PDLIM7, SORBS3, ZC3H7B, OBSL1, CLMP,
FZD1, MYO1C, CPZ, FKBP9, PTGIS, TNS2, EFS, SELENON, NDST1, TEAD3, GPR176, LTBP4, CD81, OSR2, TNC, CYBRD1, CALD1, RCN1, PLPP3, GPX8, FRMD6, COL18A1, ITGA11, TEAD2, MKX,
LTBP3, CD151, B4GALT2, CDC42BPB, HEG1, ADCY6, TSPAN9, MXRA7, TRIOBP, HDLBP, AMOTL2, NBL1, SEPTIN11, MEGF8, LTBP1, CHPF, CUL7, GPSM1, COL15A1, SH3GL1, ZNF358, ITGB5, EVA1B, PLXNB2, RHBDF1,
COL14A1, FERMT2, BCAR1, LLGL1, CTIF, C1S, TGFB1I1, ADAMTS1, MLLT1, QSOX1, BDKRB2, TPM4, ITGBL1, CD276, DBN1, INPPL1, RPS6KA2, SNX33, ATP2B4, STC2, MTA1, PTMS, TMEM47, IGFBP5, CTSK,
GLI2, TWIST1, RARG, TSPAN4, ELN, ZCCHC24, ARFGAP1, PHLDB1, DAB2IP, EFNB1, TBX18, NFE2L1, CPXM2, PCGF2, ARHGEF25, DAPK3, ALDH1L2, CHST3, THBS1, SKI, WNT5A, PTPRS, VIM, UNC5B, THBS3,
POFUT2, APP, CYTH3, CLIC4, TPM2, COLEC12, MXD4, VEGFC, JCAD, MFAP4, ATP8B2, CHPF2, MDFI, TEAD1, SH3BP4, CCN1, SMTN, NIBAN2, GLI3, HIC1, TNRC18, ZNF219, TRIP6, DOCK1, LPAR1,
ZDHHC8, RAB11FIP5, PLXNA1, MYLK, NFIX, B4GALNT4, SYNGAP1, CERCAM, AFAP1, HSPG2, MFAP2, DCN, BTBD2, IL17RD, CSNK1E, RRAS, NT5DC2, ECE1, LAMA2, COL4A5, SHC1, PLXNB1, RCOR2, TWSG1, PLCG1,
C1QTNF5, PKDCC, TCF3, ZNF469, DMPK, WIZ, HTRA3, VAT1, DKK3, COPZ2, MAP4, MAST2, GLT8D2, HDAC7, SNED1, CRTAP, TSC2, NR2F2, ASAP3, ADAMTS12, ARHGEF40, KIF7, FSCN1, RRBP1, FZD8
